Organism: Drosophila melanogaster
Source: Gene Ontology annotations
Aspect: biological process
Evidence codes: IBA biological aspect of ancestor

Genes annotated directly (1):
- SCAP (SREBP cleavage activating protein): involved in, IBA

GO term: positive regulation of cholesterol biosynthetic process
Any process that activates or increases the frequency, rate or extent of the chemical reactions and pathways resulting in the formation of cholesterol.
Identifier: GO:0045542
Synonyms: positive regulation of cholesterol anabolism; positive regulation of cholesterol biosynthesis; positive regulation of cholesterol formation; positive regulation of cholesterol synthesis; up regulation of cholesterol biosynthetic process; up-regulation of cholesterol biosynthetic process
Parent terms: is a regulation of cholesterol biosynthetic process; is a positive regulation of cholesterol metabolic process; is a positive regulation of sterol biosynthetic process; is a positive regulation of alcohol biosynthetic process
Regulates: positively regulates cholesterol biosynthetic process
